attachment of mitotic spindle microtubules to kinetochore
Mus musculus, Gene Ontology annotations

The cellular process in which spindle microtubules become physically associated with the proteins making up the kinetochore complex in mitosis.

Identifier: GO:0051315
Synonyms: attachment of spindle microtubules to kinetochore involved in mitosis; attachment of spindle microtubules to kinetochore involved in mitotic sister chromatid segregation; attachment of spindle microtubules to mitotic chromosome
Parent terms: is a attachment of spindle microtubules to kinetochore; is a mitotic cell cycle process; part of mitotic metaphase chromosome alignment
Child terms with annotated genes: lateral attachment of mitotic spindle microtubules to kinetochore (1); mitotic sister chromatid biorientation (1)
Aspect: biological process
Evidence codes: IBA biological aspect of ancestor; IEA electronic annotation; IMP mutant phenotype; ISO sequence orthology; ISS sequence or structural similarity

Genes annotated directly (8):
- Cenpc1 (centromere protein C1): involved in, IBA
- Cenpe (centromere protein E): involved in, ISS; ISO
- Champ1 (chromosome alignment maintaining phosphoprotein 1): involved in, IEA; ISS; IBA; ISO
- Kif2c (kinesin family member 2C): involved in, ISS; ISO
- Mad1l1 (MAD1 mitotic arrest deficient 1-like 1): involved in, IBA
- Ndc80 (NDC80 kinetochore complex component): involved in, IEA; ISS; IBA; ISO
- Nuf2 (NUF2, NDC80 kinetochore complex component): involved in, IBA
- Snhg15 (small nucleolar RNA host gene 15): acts upstream of or within, IMP (occurs in skeletal muscle satellite cell) PMID:32483152

Genes annotated directly: acts upstream of or within, ISO (4):
Aurkb Kat2b Kat5 Sirt1

Genes annotated directly: involved in, ISS; IEA; ISO (7):
- Mapre1 (microtubule-associated protein, RP/EB family, member 1)
- Mis12 (MIS12 kinetochore complex component)
- Seh1l (SEH1-like (S. cerevisiae)
- Ska2 (spindle and kinetochore associated complex subunit 2)
- Cdt1 (chromatin licensing and DNA replication factor 1)
- Ska1 (spindle and kinetochore associated complex subunit 1)
- Ska3 (spindle and kinetochore associated complex subunit 3)
